Gene list: LI7
Species: Homo sapiens
Database: Harmonizome dataset CCLE Cell Line Gene Mutation Profiles
Description: A immortal human liver-derived cell line cell that has the characteristics: Human hepatoma cell line. This cell line was established from nude mouse xenograft tumor (Dr. Hirohashi., National Cancer Center, Tokyo) by Tanno, H. (Tohoku Univ., 1st Surg). AFP producing.TKG0368 (Deposited from Tohoku Univ.). (Cell Line Ontology, CLO_0050854)
Set type: cell line
Association: gene-cell line associations by mutation of gene in cell line
Measurement: gene mutation by hybrid capture sequencing

Genes (83):
AAK1, ABCC3, ACACB, ADAM28, ADAMTS19, ADGRG4, AKAP12, ALPK1, ALPK2, ATM, ATP13A5, CACNB2, CEP43, CLTCL1, CNTN5, COL3A1, CSPG4, CTTN, DGKB, DLC1, DNAH8, DPYD, EGFR, EP300, EPHA6,
EPHB4, FGF4, FGFR3, FLI1, FN1, GRIA3, GUCY2C, HNF1A, HSP90B1, ILK, ITGB1, ITPR2, KAT6B, LAMA1, LMNA, MAF, MAP3K1, MAP3K10, MCL1, MECOM, MLLT6, MTMR11, MYC, MYLK, NACA,
NBN, NCAM1, NDE1, NPR2, NR1H2, NUP214, PAX3, PDE4DIP, PDGFRA, PIK3C2G, PRKCA, PRKDC, PSEN1, RABEP1, RANBP17, RELA, ROCK2, RPGRIP1, RPTOR, SP110, SPTAN1, STAT6, STRADA, TCERG1L, TCF21,
TFPT, TFR2, TLR7, TRPS1, TTK, TTN, VEGFC, ZNF608
